# GATA4 (GATA binding protein 4) (part 3 of 4)

Organism: Homo sapiens
Source: TFLink, small- and large-scale evidence

Targets, continued:
MRPL28, MRPL3, MRPL30, MRPL32, MRPL33, MRPL34, MRPL35, MRPL36, MRPL37, MRPL38, MRPL39, MRPL4, MRPL40, MRPL41, MRPL42, MRPL43, MRPL44, MRPL45, MRPL46, MRPL47, MRPL48, MRPL49, MRPL50, MRPL51, MRPL52,
MRPL53, MRPL54, MRPL55, MRPL57, MRPL58, MRPL9, MRPS10, MRPS11, MRPS12, MRPS14, MRPS15, MRPS16, MRPS17, MRPS18A, MRPS18B, MRPS18C, MRPS2, MRPS21, MRPS22, MRPS23, MRPS24, MRPS25, MRPS26, MRPS27, MRPS28,
MRPS30, MRPS31, MRPS33, MRPS34, MRPS35, MRPS5, MRPS6, MRPS7, MRPS9, MRRF, MRS2, MRTFA, MRTFB, MRTO4, MS4A15, MS4A3, MS4A4A, MSANTD2, MSANTD3, MSANTD4, MSH2, MSH3, MSH5, MSH6, MSI1,
MSI2, MSL1, MSL2, MSL3, MSLN, MSLNL, MSMB, MSMO1, MSMP, MSR1, MSRA, MSRB1, MSRB2, MSRB3, MST1, MST1R, MSTO1, MSX1, MSX2, MT-ATP6, MT-ATP8, MT-CO1, MT-CO2, MT-CYB, MT-ND1,
MT-ND2, MT-ND3, MT-ND4, MT-ND4L, MT-ND5, MT-ND6, MT1F, MT1X, MT2A, MTA1, MTA2, MTA3, MTAP, MTARC1, MTARC2, MTBP, MTCH1, MTCH2, MTCL1, MTCL2, MTCP1, MTDH, MTERF1, MTERF2, MTERF3,
MTERF4, MTF1, MTF2, MTFMT, MTFP1, MTFR1, MTFR1L, MTFR2, MTG1, MTG2, MTHFD1, MTHFD1L, MTHFD2, MTHFD2L, MTHFR, MTHFS, MTHFSD, MTIF2, MTIF3, MTLN, MTM1, MTMR10, MTMR11, MTMR12, MTMR14,
MTMR2, MTMR3, MTMR4, MTMR6, MTMR7, MTMR8, MTMR9, MTNAP1, MTNR1A, MTO1, MTOR, MTPN, MTR, MTRES1, MTREX, MTRF1, MTRF1L, MTRFR, MTRNR2L3, MTRNR2L8, MTRR, MTSS1, MTSS2, MTTP, MTURN,
MTUS1, MTX1, MTX2, MTX3, MUC1, MUC13, MUC15, MUC16, MUC19, MUC22, MUC6, MUCL1, MUL1, MUS81, MUSK, MUTYH, MVB12A, MVB12B, MVD, MVK, MVP, MX1, MX2, MXD1, MXD3,
MXD4, MXI1, MXRA8, MYADM, MYB, MYBBP1A, MYBL1, MYBL2, MYBPC1, MYBPC3, MYBPH, MYBPHL, MYC, MYCBP, MYCBP2, MYCL, MYCN, MYD88, MYDGF, MYEF2, MYEOV, MYG1, MYH10, MYH15, MYH6,
MYH7, MYH7B, MYH9, MYL11, MYL12A, MYL12B, MYL4, MYL5, MYL6, MYL6B, MYL7, MYL9, MYLIP, MYLK, MYLK3, MYNN, MYO10, MYO15B, MYO16, MYO18A, MYO18B, MYO19, MYO1A, MYO1B, MYO1C,
MYO1D, MYO1E, MYO1H, MYO3A, MYO3B, MYO5A, MYO5B, MYO5C, MYO6, MYO7A, MYO9A, MYO9B, MYOCD, MYOF, MYOM1, MYOM3, MYORG, MYOT, MYOZ2, MYOZ3, MYPN, MYPOP, MYRF, MYRFL, MYRIP,
MYSM1, MYZAP, MZF1, MZT1, MZT2A, MZT2B, N4BP1, N4BP2, N4BP2L1, N4BP2L2, NAA15, NAA16, NAA20, NAA25, NAA30, NAA35, NAA38, NAA40, NAA50, NAA60, NAA80, NAAA, NAALAD2, NAALADL1, NAALADL2,
NAB1, NAB2, NABP1, NABP2, NACA, NACC1, NADK, NADK2, NADSYN1, NAE1, NAF1, NAGA, NAGK, NAGLU, NAGPA, NAGS, NAIF1, NAMPT, NANOS1, NANOS3, NANP, NANS, NAP1L1, NAP1L4, NAP1L5,
NAPA, NAPB, NAPEPLD, NAPG, NAPRT, NARF, NARS1, NARS2, NASP, NAT1, NAT10, NAT9, NATD1, NAV1, NAV2, NAV3, NAXD, NAXE, NBAS, NBEA, NBEAL1, NBEAL2, NBL1, NBN, NBPF1,
NBPF11, NBPF12, NBPF14, NBPF3, NBR1, NCAM1, NCAM2, NCAPD2, NCAPD3, NCAPG, NCAPG2, NCAPH, NCAPH2, NCBP1, NCBP2, NCBP2AS2, NCBP3, NCCRP1, NCDN, NCEH1, NCK1, NCK2, NCKAP1, NCKAP5, NCKAP5L,
NCKIPSD, NCLN, NCOA1, NCOA2, NCOA3, NCOA4, NCOA5, NCOA6, NCOA7, NCOR1, NCOR2, NCR1, NCR3, NCSTN, NDC1, NDC80, NDE1, NDEL1, NDFIP1, NDFIP2, NDNF, NDOR1, NDRG1, NDRG2, NDRG3,
NDRG4, NDST1, NDST2, NDST3, NDUFA10, NDUFA11, NDUFA12, NDUFA13, NDUFA2, NDUFA3, NDUFA5, NDUFA6, NDUFA7, NDUFA8, NDUFA9, NDUFAB1, NDUFAF1, NDUFAF2, NDUFAF3, NDUFAF4, NDUFAF5, NDUFAF6, NDUFAF7, NDUFAF8, NDUFB1,
NDUFB10, NDUFB2, NDUFB3, NDUFB4, NDUFB5, NDUFB6, NDUFB7, NDUFB9, NDUFC1, NDUFC2, NDUFC2-KCTD14, NDUFS1, NDUFS2, NDUFS3, NDUFS4, NDUFS5, NDUFS6, NDUFS7, NDUFS8, NDUFV1, NDUFV2, NDUFV3, NEB, NEBL, NECAB1,
NECAB3, NECAP1, NECAP2, NECTIN1, NECTIN2, NECTIN3, NEDD1, NEDD4, NEDD4L, NEDD8, NEDD8-MDP1, NEDD9, NEFM, NEGR1, NEIL2, NEIL3, NEK1, NEK10, NEK11, NEK2, NEK3, NEK4, NEK5, NEK6, NEK7,
NEK8, NEK9, NELFA, NELFB, NELFCD, NELFE, NELL1, NELL2, NEMF, NEMP1, NEMP2, NENF, NEO1, NET1, NEU1, NEU3, NEURL1, NEURL2, NEURL3, NEURL4, NEUROD4, NEUROD6, NEUROG1, NEUROG2, NEXN,
NF1, NF2, NFASC, NFAT5, NFATC1, NFATC2, NFATC2IP, NFATC3, NFATC4, NFE2, NFE2L1, NFE2L2, NFE2L3, NFIA, NFIB, NFIC, NFIL3, NFIX, NFKB1, NFKB2, NFKBIA, NFKBIB, NFKBID, NFKBIE, NFKBIL1,
NFKBIZ, NFRKB, NFS1, NFU1, NFX1, NFXL1, NFYA, NFYB, NFYC, NGDN, NGEF, NGLY1, NGRN, NHEJ1, NHERF1, NHERF2, NHLH2, NHLRC1, NHLRC2, NHLRC3, NHP2, NHS, NHSL1, NHSL3, NIBAN1,
NIBAN2, NICN1, NID1, NID2, NIF3L1, NIFK, NIN, NINJ1, NINL, NIP7, NIPA1, NIPA2, NIPAL1, NIPAL2, NIPAL3, NIPBL, NIPSNAP1, NIPSNAP2, NIPSNAP3A, NISCH, NIT1, NIT2, NKAIN1, NKAIN2, NKAIN4,
NKAP, NKAPD1, NKD1, NKG7, NKIRAS1, NKIRAS2, NKPD1, NKRF, NKTR, NKX2-1, NKX2-6, NKX3-1, NKX3-2, NLE1, NLGN1, NLGN2, NLK, NLN, NLRC5, NLRP1, NLRP12, NLRP14, NLRP2, NLRX1, NMBR,
NMD3, NME1, NME2, NME3, NME5, NME6, NME7, NME9, NMI, NMNAT1, NMRAL1, NMRK1, NMRK2, NMT1, NMT2, NMU, NMUR1, NNMT, NOA1, NOAZFP, NOB1, NOC2L, NOC3L, NOC4L, NOCT,
NOD1, NOD2, NOG, NOL10, NOL11, NOL12, NOL3, NOL4, NOL4L, NOL6, NOL7, NOL8, NOL9, NOLC1, NOM1, NOMO3, NONO, NOP10, NOP14, NOP16, NOP2, NOP53, NOP56, NOP58, NOP9,
NOPCHAP1, NOS1AP, NOS3, NOSIP, NOSTRIN, NOTCH1, NOTCH2, NOVA1, NOX1, NOX4, NOX5, NOXA1, NOXO1, NPAS1, NPAS2, NPAT, NPC1, NPC1L1, NPC2, NPDC1, NPEPPS, NPFFR2, NPHP1, NPHP3, NPHP4,
NPHS1, NPIPB2, NPIPB8, NPL, NPLOC4, NPM1, NPM2, NPM3, NPNT, NPPA, NPPB, NPPC, NPR1, NPRL2, NPRL3, NPTN, NPTX2, NPTXR, NPW, NQO1, NQO2, NR0B2, NR1D1, NR1D2, NR1H2,
NR1H3, NR1H4, NR2C1, NR2C2, NR2F1, NR2F2, NR2F6, NR3C1, NR3C2, NR4A1, NR4A2, NR4A3, NR5A1, NR5A2, NR6A1, NRAP, NRARP, NRAS, NRBF2, NRBP1, NRBP2, NRDC, NRDE2, NREP, NRF1,
NRG1, NRG2, NRG3, NRG4, NRGN, NRIP1, NRK, NRL, NRM, NRN1, NRP1, NRP2, NRSN2, NRXN1, NRXN2, NRXN3, NSA2, NSD1, NSD2, NSD3, NSDHL, NSF, NSFL1C, NSG1, NSG2,
NSL1, NSMAF, NSMCE1, NSMCE2, NSMCE3, NSMCE4A, NSMF, NSRP1, NSUN2, NSUN3, NSUN4, NSUN5, NSUN6, NSUN7, NT5C, NT5C2, NT5C3A, NT5DC1, NT5DC2, NT5DC3, NT5M, NTAN1, NTAQ1, NTF4, NTHL1,
NTM, NTMT1, NTMT2, NTN1, NTNG1, NTNG2, NTPCR, NTRK1, NTRK2, NTS, NUAK1, NUAK2, NUB1, NUBP1, NUBP2, NUBPL, NUCB1, NUCB2, NUCKS1, NUCLEOLIN, NUDC, NUDCD1, NUDCD2, NUDCD3, NUDT1,
NUDT12, NUDT13, NUDT14, NUDT15, NUDT16, NUDT16L1, NUDT17, NUDT18, NUDT2, NUDT21, NUDT22, NUDT3, NUDT4, NUDT4B, NUDT5, NUDT6, NUDT7, NUDT8, NUDT9, NUF2, NUFIP1, NUFIP2, NUGGC, NUMA1, NUMB,
NUMBL, NUP107, NUP133, NUP153, NUP155, NUP160, NUP188, NUP205, NUP210L, NUP214, NUP35, NUP37, NUP42, NUP43, NUP50, NUP54, NUP58, NUP62, NUP85, NUP88, NUP93, NUP98, NUPR1, NUS1, NUSAP1,
NUTF2, NUTM1, NVL, NWD1, NXF1, NXN, NXPE1, NXPE2, NXPE3, NXPH1, NXPH2, NXPH4, NXT1, NXT2, NYAP1, OARD1, OAS1, OAS3, OAT, OAZ1, OAZ2, OAZ3, OBI1, OBP2B, OBSL1,
OCA2, OCC1, OCEL1, OCIAD1, OCIAD2, OCLN, ODAD1, ODAD2, ODAD3, ODAD4, ODAM, ODAPH, ODC1, ODF2, ODF2L, ODR4, OFCC1, OFD1, OGA, OGDH, OGDHL, OGFOD1, OGFOD2, OGFOD3, OGFR,
OGFRL1, OGG1, OGN, OGT, OIP5, OIT3, OLA1, OLAH, OLFM1, OLFM3, OLFML1, OLFML2B, OLFML3, OLR1, OMA1, OMD, OMG, ONECUT2, OOSP2, OOSP4A, OOSP4B, OPA1, OPA3, OPALIN, OPLAH,
OPN5, OPRL1, OPTN, OR10A2, OR10A4, OR10C1, OR10G6, OR10V1, OR13J1, OR2A5, OR2B11, OR2F2, OR2H2, OR4Q2, OR51B5, OR51M1, OR52J3, OR52N2, OR5A2, OR5B2, OR5B21, OR5K4, OR5M11, OR5P3, OR8I2,
ORAI1, ORAI3, ORC1, ORC2, ORC3, ORC4, ORC5, ORC6, ORMDL1, ORMDL2, ORMDL3, OS9, OSBP, OSBP2, OSBPL10, OSBPL11, OSBPL1A, OSBPL2, OSBPL3, OSBPL5, OSBPL6, OSBPL7, OSBPL8, OSBPL9, OSCAR,
OSCP1, OSER1, OSGEP, OSGEPL1, OSGIN1, OSGIN2, OSM, OSMR, OSR2, OST4, OSTC, OSTF1, OSTM1, OTC, OTOP2, OTUB1, OTUB2, OTUD1, OTUD3, OTUD4, OTUD5, OTUD6B, OTUD7B, OTULIN, OTULINL,
OTX1, OTX2, OVCA2, OVCH1, OVOL1, OVOL2, OXA1L, OXCT1, OXLD1, OXNAD1, OXR1, OXSM, OXSR1, OXT, OXTR, P2RX1, P2RX2, P2RX4, P2RX5, P2RX6, P2RY1, P2RY10, P2RY14, P2RY6, P3H1,
P3H2, P3H4, P4HA1, P4HA2, P4HB, P4HTM, PA2G4, PAAF1, PAAT, PABIR1, PABIR2, PABIR3, PABPC1, PABPC1L, PABPC4, PABPC4L, PABPN1, PACC1, PACRG, PACRGL, PACS1, PACS2, PACSIN1, PACSIN2, PACSIN3,
PADI1, PADI2, PAEP, PAF1, PAFAH1B1, PAFAH1B2, PAFAH1B3, PAFAH2, PAG1, PAGE4, PAGR1, PAH, PAICS, PAIP1, PAIP2, PAIP2B, PAK1, PAK1IP1, PAK2, PAK4, PAK5, PAK6, PALB2, PALD1, PALLD,
PALM2AKAP2, PALM3, PALMD, PALS1, PAM, PAM16, PAN2, PAN3, PANK1, PANK2, PANK3, PANK4, PANX1, PAOX, PAPLN, PAPOLA, PAPOLG, PAPPA, PAPPA2, PAPSS1, PAPSS2, PAQR3, PAQR4, PAQR5, PAQR6,
PAQR8, PARD3, PARD3B, PARD6A, PARD6B, PARG, PARK7, PARL, PARN, PARP1, PARP10, PARP11, PARP12, PARP14, PARP15, PARP16, PARP2, PARP3, PARP4, PARP6, PARP8, PARP9, PARPBP, PARS2, PARVA,
PARVB, PASD1, PASK, PATJ, PATL1, PATL2, PATZ1, PAWR, PAX2, PAX5, PAX6, PAX7, PAX8, PAX9, PAXBP1, PAXIP1, PBK, PBLD, PBRM1, PBX1, PBX2, PBX3, PBX4, PBXIP1, PC,
PCARE, PCBD1, PCBD2, PCBP1, PCBP2, PCBP3, PCBP4, PCCA, PCCB, PCDH1, PCDH12, PCDH15, PCDH17, PCDH18, PCDH19, PCDH7, PCDH9, PCDHAC1, PCDHB10, PCDHB11, PCDHB13, PCDHB2, PCDHB4, PCDHB7, PCDHB8,
PCDHB9, PCDHGA1, PCDHGA2, PCDHGA4, PCDHGA9, PCDHGB4, PCDHGC3, PCDHGC4, PCED1A, PCED1B, PCF11, PCGF1, PCGF2, PCGF5, PCGF6, PCID2, PCIF1, PCK1, PCK2, PCLAF, PCLO, PCM1, PCMT1, PCMTD1, PCMTD2,
PCNA, PCNP, PCNT, PCNX1, PCNX2, PCNX3, PCNX4, PCSK2, PCSK4, PCSK5, PCSK6, PCSK7, PCSK9, PCTP, PCYOX1, PCYOX1L, PCYT1A, PCYT1B, PCYT2, PDAP1, PDC, PDCD10, PDCD11, PDCD1LG2, PDCD2,
PDCD2L, PDCD4, PDCD5, PDCD6, PDCD6IP, PDCD7, PDCL, PDCL3, PDE11A, PDE12, PDE1A, PDE1C, PDE3B, PDE4A, PDE4B, PDE4C, PDE4D, PDE4DIP, PDE5A, PDE6D, PDE6G, PDE6H, PDE7A, PDE8A, PDE9A,
PDF, PDGFA, PDGFB, PDGFC, PDGFD, PDGFRA, PDGFRB, PDHA1, PDHB, PDHX, PDIA3, PDIA4, PDIA5, PDIA6, PDIK1L, PDK1, PDK2, PDK3, PDK4, PDLIM1, PDLIM4, PDLIM5, PDLIM7, PDP1, PDP2,
PDPR, PDRG1, PDS5A, PDS5B, PDSS1, PDSS2, PDX1, PDXDC1, PDXK, PDXP, PDZD7, PDZD8, PDZD9, PDZK1, PDZK1IP1, PDZRN3, PEAK1, PEAR1, PEBP4, PECAM1, PECR, PEDS1, PEDS1-UBE2V1, PEF1, PEG10,
PEG3, PELI1, PELI2, PELO, PELP1, PEMT, PEPD, PER1, PER2, PER3, PERCC1, PERM1, PERP, PES1, PET100, PET117, PEX1, PEX10, PEX11A, PEX11B, PEX11G, PEX12, PEX13, PEX14, PEX16,
PEX19, PEX2, PEX26, PEX3, PEX39, PEX5, PEX5L, PEX6, PEX7, PFAS, PFDN1, PFDN2, PFDN4, PFDN5, PFDN6, PFKFB1, PFKFB2, PFKFB3, PFKFB4, PFKL, PFKM, PFKP, PFN1, PFN2, PFN4,
PGA3, PGAM1, PGAM5, PGAP1, PGAP2, PGAP3, PGAP4, PGAP6, PGBD1, PGBD2, PGBD3, PGBD4, PGC, PGCKA1, PGD, PGF, PGGT1B, PGK1, PGLS, PGM1, PGM2, PGM2L1, PGM3, PGP, PGR,
PGRMC1, PGRMC2, PGS1, PHACTR1, PHACTR2, PHACTR4, PHAF1, PHAX, PHB1, PHB2, PHC1, PHC2, PHC3, PHETA1, PHEX, PHF1, PHF10, PHF11, PHF12, PHF13, PHF14, PHF19, PHF2, PHF20, PHF20L1,
PHF21A, PHF21B, PHF23, PHF3, PHF5A, PHF6, PHF7, PHF8, PHGDH, PHGR1, PHIP, PHKA2, PHKB, PHKG2, PHLDA1, PHLDA3, PHLDB1, PHLDB2, PHLDB3, PHLPP1, PHLPP2, PHOSPHO1, PHOSPHO2, PHOX2B, PHPT1,
PHRF1, PHTF1, PHTF2, PHYH, PHYHD1, PHYHIP, PHYHIPL, PHYKPL, PI16, PI3, PI4K2A, PI4K2B, PI4KA, PI4KB, PIAS1, PIAS2, PIAS3, PIAS4, PIBF1, PICALM, PICK1, PIDD1, PIERCE1, PIERCE2, PIEZO1,
PIEZO2, PIF1, PIGA, PIGB, PIGBOS1, PIGC, PIGF, PIGG, PIGH, PIGK, PIGL, PIGM, PIGN, PIGO, PIGP, PIGS, PIGT, PIGU, PIGV, PIGW, PIGY, PIGZ, PIH1D1, PIH1D2, PIK3AP1,
PIK3C2A, PIK3C2B, PIK3C2G, PIK3C3, PIK3CA, PIK3CB, PIK3IP1, PIK3R1, PIK3R2, PIK3R3, PIK3R4, PIKFYVE, PILRB, PIM1, PIM2, PIM3, PIMREG, PIN1, PIN4, PINK1, PINLYP, PINX1, PIP4K2A, PIP4K2B, PIP4P1,
PIP4P2, PIP5K1A, PIP5K1B, PIP5K1C, PIP5KL1, PIPOX, PISD, PITHD1, PITPNA, PITPNB, PITPNC1, PITPNM1, PITPNM2, PITPNM3, PITRM1, PITX2, PITX3, PIWIL2, PIWIL4, PJA1, PJA2, PJVK, PKD1, PKD1L2, PKD2,
PKDCC, PKHD1L1, PKIA, PKIB, PKIG, PKM, PKMYT1, PKN2, PKN3, PKNOX1, PKNOX2, PKP1, PKP2, PKP4, PLA1A, PLA2G12A, PLA2G15, PLA2G2A, PLA2G2E, PLA2G2F, PLA2G4A, PLA2G4B, PLA2G4C, PLA2G4D, PLA2G6,
PLA2R1, PLAA, PLAAT1, PLAAT2, PLAAT3, PLAAT5, PLAC1, PLAC8, PLAC9, PLAG1, PLAGL1, PLAGL2, PLAT, PLAU, PLAUR, PLB1, PLBD1, PLBD2, PLCB1, PLCB2, PLCB3, PLCB4, PLCD1, PLCD3, PLCD4,
PLCE1, PLCG1, PLCG2, PLCH1, PLCL1, PLCL2, PLCXD1, PLCXD2, PLCXD3, PLCZ1, PLD1, PLD2, PLD3, PLD4, PLD5, PLD6, PLEC, PLEK2, PLEKHA1, PLEKHA2, PLEKHA3, PLEKHA4, PLEKHA5, PLEKHA6, PLEKHA7,
PLEKHA8, PLEKHB1, PLEKHB2, PLEKHD1, PLEKHF1, PLEKHF2, PLEKHG1, PLEKHG2, PLEKHG3, PLEKHG4, PLEKHG6, PLEKHG7, PLEKHH1, PLEKHH2, PLEKHH3, PLEKHJ1, PLEKHM1, PLEKHM3, PLEKHN1, PLEKHO2, PLEKHS1, PLG, PLGRKT, PLIN2, PLIN3,
PLK1, PLK2, PLK3, PLK4, PLLP, PLN, PLOD1, PLOD2, PLOD3, PLP2, PLPBP, PLPP1, PLPP2, PLPP3, PLPP5, PLPP6, PLPPR1, PLRG1, PLS1, PLS3, PLSCR1, PLSCR2, PLSCR3, PLSCR4, PLSCR5,
PLTP, PLVAP, PLXDC1, PLXDC2, PLXNA2, PLXNA3, PLXNA4, PLXNB1, PLXNB2, PLXNB3, PLXNC1, PLXND1, PM20D1, PM20D2, PMAIP1, PMCH, PMEL, PMEPA1, PMF1, PML, PMM1, PMM2, PMPCA, PMPCB, PMS1,
PMS2, PMVK, PNCK, PNISR, PNKD, PNKP, PNLIPRP1, PNLIPRP2, PNMA1, PNMA3, PNN, PNO1, PNP, PNPLA1, PNPLA2, PNPLA3, PNPLA6, PNPLA7, PNPLA8, PNPO, PNPT1, PNRC1, PNRC2, POC1A, POC1B,
POC1B-GALNT4, POC5, PODXL, PODXL2, POF1B, POFUT1, POFUT2, POFUT3, POFUT4, POGK, POGLUT1, POGLUT2, POGLUT3, POGZ, POLA1, POLA2, POLB, POLD1, POLD2, POLD3, POLD4, POLDIP2, POLDIP3, POLE, POLE2,
POLE3, POLE4, POLG, POLG2, POLH, POLI, POLK, POLL, POLM, POLN, POLQ, POLR1A, POLR1B, POLR1C, POLR1D, POLR1E, POLR1F, POLR1G, POLR1H, POLR2A, POLR2B, POLR2C, POLR2D, POLR2E, POLR2F,
POLR2G, POLR2H, POLR2I, POLR2J, POLR2K, POLR2L, POLR2M, POLR3A, POLR3B, POLR3C, POLR3D, POLR3E, POLR3F, POLR3G, POLR3GL, POLR3H, POLR3K, POLRMT, POM121, POM121C, POM121L2, POMC, POMGNT1, POMGNT2, POMK,
POMP, POMT1, POMT2, PON2, PON3, POP1, POP4, POP5, POP7, POPDC1, POPDC2, POPDC3, POR, PORCN, POT1, POU2AF1, POU2AF3, POU2F1, POU2F3, POU3F2, POU4F1, POU5F1B, POU6F1, POU6F2, PPA1,
PPA2, PPAN, PPARA, PPARD, PPARG, PPARGC1A, PPARGC1B, PPAT, PPCDC, PPDPF, PPEF1, PPEF2, PPFIA1, PPFIA2, PPFIA3, PPFIA4, PPFIBP1, PPFIBP2, PPHLN1, PPIA, PPIB, PPIC, PPID, PPIF, PPIG,
PPIH, PPIL1, PPIL2, PPIL3, PPIL4, PPIL6, PPIP5K2, PPM1A, PPM1B, PPM1D, PPM1E, PPM1F, PPM1G, PPM1H, PPM1J, PPM1K, PPM1L, PPM1M, PPM1N, PPME1, PPOX, PPP1CA, PPP1CB, PPP1CC, PPP1R10,
PPP1R11, PPP1R12A, PPP1R12B, PPP1R12C, PPP1R13B, PPP1R13L, PPP1R14B, PPP1R15A, PPP1R15B, PPP1R16A, PPP1R16B, PPP1R17, PPP1R18, PPP1R1C, PPP1R2, PPP1R21, PPP1R26, PPP1R35, PPP1R36, PPP1R37, PPP1R3A, PPP1R3B, PPP1R3C, PPP1R3D, PPP1R3E,
PPP1R3F, PPP1R3G, PPP1R42, PPP1R7, PPP1R8, PPP1R9B, PPP2CA, PPP2CB, PPP2R1A, PPP2R1B, PPP2R2A, PPP2R2B, PPP2R2D, PPP2R3A, PPP2R3B, PPP2R3C, PPP2R5A, PPP2R5B, PPP2R5C, PPP2R5D, PPP2R5E, PPP3CA, PPP3CB, PPP3CC, PPP3R1,
PPP4C, PPP4R1, PPP4R2, PPP4R3A, PPP4R3B, PPP5C, PPP5D1P, PPP6C, PPP6R1, PPP6R2, PPP6R3, PPRC1, PPT1, PPT2, PPTC7, PPWD1, PQBP1, PRADC1, PRAF2, PRAG1, PRC1, PRCC, PRCD, PRCP, PRDM1,
PRDM10, PRDM11, PRDM15, PRDM16, PRDM2, PRDM4, PRDM5, PRDM9, PRDX1, PRDX2, PRDX3, PRDX4, PRDX5, PRDX6, PREB, PRELID1, PRELID2, PRELID3A, PRELID3B, PRELP, PREP, PREPL, PREX1, PREX2, PRG2,
PRH1, PRICKLE1, PRICKLE3, PRICKLE4, PRIM1, PRIM2, PRIMPOL, PRKAA1, PRKAA2, PRKAB1, PRKAB2, PRKACA, PRKACB, PRKAG1, PRKAG2, PRKAR1A, PRKAR2A, PRKAR2B, PRKCA, PRKCB, PRKCD, PRKCE, PRKCH, PRKCI, PRKCQ,
PRKCSH, PRKCZ, PRKD2, PRKD3, PRKDC, PRKG1, PRKG2, PRKN, PRKRA, PRKRIP1, PRMT1, PRMT2, PRMT2IP, PRMT3, PRMT5, PRMT6, PRMT7, PRMT9, PRNP, PROCA1, PROCR, PRODH2, PROK2, PROKR1, PROM1,
PROM2, PRORP, PROS1, PROSER1, PROSER2, PROSER3, PROX1, PROZ, PRP4K, PRPF18, PRPF19, PRPF3, PRPF31, PRPF38A, PRPF38B, PRPF39, PRPF4, PRPF40A, PRPF40B, PRPF6, PRPF8, PRPH, PRPS2, PRPSAP1, PRPSAP2,
PRR11, PRR12, PRR13, PRR14, PRR14L, PRR15, PRR15L, PRR19, PRR29, PRR3, PRR34, PRR35, PRR36, PRR4, PRR5, PRR5-ARHGAP8, PRR5L, PRR7, PRR9, PRRC1, PRRC2A, PRRC2B, PRRC2C, PRRG1, PRRG2,
PRRG4, PRRT1, PRRT1B, PRRT2, PRRT4, PRRX1, PRSS1, PRSS12, PRSS16, PRSS2, PRSS22, PRSS23, PRSS27, PRSS3, PRSS36, PRSS42P, PRSS45P, PRSS50, PRTFDC1, PRTG, PRUNE1, PRUNE2, PRXL2A, PRXL2B, PRXL2C,
PSAP, PSAPL1, PSAT1, PSCA, PSD, PSD3, PSD4, PSEN1, PSENEN, PSG4, PSG6, PSIP1, PSKH1, PSKH2, PSMA1, PSMA2, PSMA3, PSMA4, PSMA5, PSMA6, PSMA7, PSMB1, PSMB10, PSMB3, PSMB4,
PSMB5, PSMB6, PSMB7, PSMB8, PSMB9, PSMC1, PSMC2, PSMC3, PSMC3IP, PSMC4, PSMC5, PSMC6, PSMD1, PSMD10, PSMD11, PSMD12, PSMD13, PSMD14, PSMD2, PSMD3, PSMD4, PSMD5, PSMD6, PSMD7, PSMD8,
PSMD9, PSME1, PSME2, PSME3, PSME3IP1, PSME4, PSMF1, PSMG1, PSMG2, PSMG3, PSMG4, PSORS1C1, PSPC1, PSPH, PSRC1, PSTK, PSTPIP1, PSTPIP2, PTAR1, PTBP1, PTBP2, PTBP3, PTCD1, PTCD2, PTCD3,
PTCH1, PTCHD1, PTDSS1, PTDSS2, PTEN, PTER, PTGDR, PTGDS, PTGER1, PTGER2, PTGER4, PTGES, PTGES2, PTGES3, PTGES3L, PTGFRN, PTGR1, PTGR2, PTGR3, PTGS2, PTH1R, PTH2R, PTK2, PTK2B, PTK6,
PTK7, PTMA, PTMS, PTOV1, PTP4A1, PTP4A2, PTPA, PTPDC1, PTPMT1, PTPN1, PTPN11, PTPN12, PTPN13, PTPN14, PTPN18, PTPN2, PTPN20, PTPN21, PTPN23, PTPN3, PTPN4, PTPN6, PTPN7, PTPN9, PTPRA,
PTPRB, PTPRD, PTPRE, PTPRF, PTPRG, PTPRH, PTPRJ, PTPRK, PTPRM, PTPRN, PTPRO, PTPRR, PTPRS, PTPRT, PTPRU, PTRH1, PTRH2, PTRHD1, PTS, PTTG1, PTTG1IP, PUDP, PUF60, PUM1, PUM2,
PUM3, PURA, PURB, PURG, PUS1, PUS10, PUS3, PUS7, PUS7L, PUSL1, PVR, PWP1, PWWP2A, PWWP2B, PWWP3A, PXDC1, PXDN, PXDNL, PXK, PXMP2, PXMP4, PXN, PXT1, PXYLP1, PYCR1,
PYCR2, PYCR3, PYDC1, PYGB, PYGL, PYGO1, PYGO2, PYM1, PYROXD1, PYROXD2, PYURF, PYY, PZP, QARS1, QDPR, QKI, QNG1, QPCT, QPCTL, QPRT, QRFPR, QRICH1, QRSL1, QSER1, QSOX1,
QTGAL, QTMAN, QTRT1, QTRT2, R3HCC1, R3HCC1L, R3HDM1, R3HDM2, R3HDM4, R3HDML, RAB10, RAB11A, RAB11B, RAB11FIP1, RAB11FIP2, RAB11FIP3, RAB11FIP4, RAB11FIP5, RAB12, RAB14, RAB17, RAB18, RAB1A, RAB1B, RAB20,
RAB21, RAB22A, RAB23, RAB24, RAB25, RAB26, RAB27A, RAB28, RAB29, RAB2A, RAB2B, RAB30, RAB31, RAB32, RAB33A, RAB33B, RAB34, RAB35, RAB37, RAB38, RAB39A, RAB3A, RAB3C, RAB3D, RAB3GAP2,
RAB3IL1, RAB3IP, RAB40A, RAB40B, RAB40C, RAB42, RAB4A, RAB4B, RAB5A, RAB5B, RAB5C, RAB5IF, RAB6A, RAB7A, RAB7B, RAB8A, RAB8B, RAB9A, RABAC1, RABEP1, RABEP2, RABEPK, RABGAP1, RABGAP1L, RABGEF1,
RABGGTA, RABGGTB, RABIF, RABL2A, RABL2B, RABL3, RABL6, RAC1, RACGAP1, RACK1, RAD1, RAD17, RAD18, RAD21, RAD21L1, RAD23A, RAD23B, RAD50, RAD51, RAD51AP1, RAD51AP2, RAD51B, RAD51C, RAD51D, RAD52,
RAD54B, RAD54L, RAD54L2, RAD9A, RAD9B, RADIL, RADX, RAE1, RAET1E, RAET1G, RAET1L, RAF1, RAG1, RAI1, RAI14, RALA, RALB, RALBP1, RALGAPA1, RALGAPA2, RALGAPB, RALGDS, RALGPS1, RALGPS2, RALY,
RAMAC, RAMP1, RAMP2, RAN, RANBP1, RANBP10, RANBP2, RANBP3, RANBP6, RANBP9, RANGAP1, RANGRF, RAP1B, RAP1GAP, RAP1GDS1, RAP2A, RAP2B, RAP2C, RAPGEF1, RAPGEF2, RAPGEF3, RAPGEF4, RAPGEF5, RAPGEF6, RAPGEFL1,
RAPH1, RARA, RARB, RARG, RARRES1, RARS1, RARS2, RASA1, RASA2, RASAL1, RASAL2, RASD1, RASEF, RASGEF1B, RASGRF1, RASGRP1, RASGRP2, RASGRP3, RASIP1, RASL10B, RASL11B, RASSF1, RASSF10, RASSF3, RASSF4,
RASSF5, RASSF6, RASSF7, RASSF8, RASSF9, RAVER1, RAVER2, RAX, RB1, RB1CC1, RBAK, RBAK-RBAKDN, RBBP4, RBBP5, RBBP6, RBBP7, RBBP8, RBBP8NL, RBBP9, RBCK1, RBFA, RBFOX2, RBIS, RBKS, RBL1,
RBL2, RBM10, RBM12, RBM12B, RBM14, RBM15, RBM15B, RBM17, RBM18, RBM19, RBM20, RBM22, RBM23, RBM24, RBM25, RBM26, RBM27, RBM28, RBM3, RBM33, RBM34, RBM38, RBM39, RBM4, RBM41,
RBM42, RBM43, RBM45, RBM47, RBM48, RBM4B, RBM5, RBM6, RBM7, RBM8A, RBMS1, RBMS2, RBMS3, RBMX, RBMX2, RBMXL1, RBP2, RBP4, RBP5, RBPJ, RBPJL, RBPMS, RBPMS2, RBSN, RBX1,
RC3H1, RC3H2, RCAN1, RCAN2, RCAN3, RCBTB1, RCBTB2, RCC1, RCC1L, RCC2, RCCD1, RCE1, RCHY1, RCL1, RCN1, RCN2, RCOR1, RCOR2, RCOR3, RCSD1, RDH10, RDH11, RDH13, RDH14, RDH5,
RDM1, RDX, REC8, RECQL, RECQL4, RECQL5, REELD1, REEP2, REEP3, REEP4, REEP5, REEP6, REG1A, REG1B, REG4, REL, RELA, RELB, RELCH, RELL1, RELL2, RELN, RELT, REP15, REPIN1,
REPS1, RER1, RERE, RERG, RERGL, RESF1, REST, RETNLB, RETREG1, RETREG2, RETREG3, RETSAT, REV1, REV3L, REX1BD, REXO1, REXO2, REXO4, REXO5, RFC1, RFC2, RFC3, RFC4, RFC5, RFESD,
RFFL, RFK, RFLNA, RFNG, RFPL2, RFT1, RFTN1, RFWD3, RFX1, RFX2, RFX3, RFX5, RFX6, RFX7, RFXANK, RFXAP, RGCC, RGL1, RGL2, RGMA, RGMB, RGN, RGP1, RGPD8, RGS1,
RGS10, RGS12, RGS13, RGS14, RGS16, RGS2, RGS20, RGS21, RGS3, RGS4, RGS5, RGS6, RGS8, RGS9, RGS9BP, RGSL1, RHBDD1, RHBDD2, RHBDD3, RHBDF1, RHBDF2, RHBDL3, RHBG, RHCE, RHCG,
RHEB, RHEX, RHNO1, RHOA, RHOB, RHOBTB1, RHOBTB2, RHOBTB3, RHOC, RHOD, RHOF, RHOG, RHOH, RHOJ, RHOQ, RHOT1, RHOT2, RHOU, RHOV, RHPN1, RHPN2, RIBC1, RIBC2, RIC1, RIC3,
RIC8A, RIC8B, RICTOR, RIDA, RIF1, RIGI, RILP, RILPL1, RILPL2, RIMKLB, RIMOC1, RIMS1, RIMS2, RIN2, RIN3, RING1, RINT1, RIOK1, RIOK2, RIOK3, RIOX1, RIOX2, RIPK1, RIPK2, RIPK4,
RIPOR1, RIPOR2, RIPPLY1, RIPPLY2, RIT1, RITA1, RLF, RLIG1, RLIM, RMC1, RMDN1, RMDN2, RMDN3, RMI1, RMI2, RMND1, RMND5A, RMND5B, RMP64, RNASE1, RNASE11, RNASE3, RNASE4, RNASE6, RNASE7,
RNASE8, RNASEH1, RNASEH2A, RNASEH2B, RNASEH2C, RNASEK, RNASEK-C17orf49, RNASET2, RND1, RND2, RND3, RNF10, RNF103, RNF11, RNF111, RNF112, RNF113A, RNF114, RNF115, RNF121, RNF122, RNF123, RNF125, RNF126, RNF128,
RNF13, RNF130, RNF135, RNF138, RNF139, RNF14, RNF141, RNF144A, RNF144B, RNF145, RNF146, RNF149, RNF150, RNF151, RNF152, RNF157, RNF166, RNF167, RNF168, RNF169, RNF170, RNF175, RNF180, RNF181, RNF182,
RNF185, RNF186, RNF187, RNF19A, RNF19B, RNF2, RNF20, RNF207, RNF208, RNF212, RNF212B, RNF213, RNF214, RNF215, RNF216, RNF217, RNF220, RNF223, RNF224, RNF227, RNF24, RNF25, RNF26, RNF31, RNF32,
RNF34, RNF38, RNF39, RNF4, RNF40, RNF41, RNF43, RNF44, RNF5, RNF6, RNF7, RNF8, RNFT1, RNFT2, RNGTT, RNH1, RNMT, RNPC3, RNPEP, RNPEPL1, RNPS1, RO60, ROBO1, ROBO2, ROBO4,
ROCK1, ROCK2, ROGDI, ROMO1, ROR1, ROR2, RORC, RP1, RP1L1, RP2, RP9, RPA1, RPA2, RPA3, RPAIN, RPAP1, RPAP2, RPAP3, RPE, RPF1, RPF2, RPGR, RPGRIP1L, RPH3AL, RPIA,
RPL10, RPL10A, RPL11, RPL12, RPL13, RPL13A, RPL14, RPL15, RPL17, RPL17-C18orf32, RPL18, RPL18A, RPL19, RPL21, RPL22, RPL22L1, RPL23, RPL23A, RPL24, RPL26, RPL26L1, RPL27, RPL27A, RPL28, RPL29,
RPL3, RPL30, RPL31, RPL32, RPL34, RPL35, RPL35A, RPL36, RPL36A, RPL36A-HNRNPH2, RPL36AL, RPL37, RPL37A, RPL38, RPL39, RPL3L, RPL4, RPL41, RPL5, RPL6, RPL7, RPL7A, RPL7L1, RPL8, RPL9,
RPLP0, RPLP1, RPLP2, RPN1, RPN2, RPP14, RPP21, RPP25, RPP25L, RPP30, RPP38, RPP40, RPRD1A, RPRD1B, RPRD2, RPS10, RPS10-NUDT3, RPS11, RPS12, RPS13, RPS14, RPS15, RPS15A, RPS16, RPS17,
RPS18, RPS19, RPS19BP1, RPS2, RPS20, RPS21, RPS23, RPS24, RPS25, RPS26, RPS27, RPS27A, RPS27L, RPS28, RPS29, RPS3, RPS3A, RPS4X, RPS5, RPS6, RPS6KA1, RPS6KA2, RPS6KA3, RPS6KA4, RPS6KA5,
RPS6KB1, RPS6KB2, RPS6KC1, RPS7, RPS8, RPS9, RPSA, RPTOR, RPUSD1, RPUSD2, RPUSD3, RPUSD4, RRAD, RRAGA, RRAGC, RRAS, RRAS2, RRBP1, RREB1, RRH, RRM1, RRM2, RRM2B, RRN3, RRP1,
RRP12, RRP15, RRP1B, RRP36, RRP7A, RRP8, RRP9, RRS1, RSAD1, RSAD2, RSBN1, RSBN1L, RSF1, RSL1D1, RSL24D1, RSPH1, RSPH3, RSPH6A, RSPH9, RSPO2, RSPO4, RSPRY1, RSRC1, RSRC2, RSRP1,
RSU1, RTCA, RTCB, RTEL1, RTEL1-TNFRSF6B, RTF1, RTF2, RTKN, RTKN2, RTL1, RTL10, RTL6, RTL8C, RTL9, RTN1, RTN2, RTN3, RTN4, RTN4IP1, RTN4R, RTN4RL2, RTP1, RTP3, RTP5, RTRAF,
RTTN, RUBCN, RUFY1, RUFY2, RUFY3, RUMY1, RUMY2, RUNDC1, RUNDC3A, RUNDC3B, RUNX1, RUNX1T1, RUNX3, RUSC1, RUSC2, RUSF1, RUVBL1, RUVBL2, RWDD1, RWDD2A, RWDD2B, RWDD3, RWDD4, RXFP1, RXFP4,
RXRA, RXRG, RXYLT1, RYBP, RYK, RYR2, RYR3, S100A1, S100A10, S100A11, S100A13, S100A14, S100A16, S100A2, S100A4, S100A6, S100P, S100PBP, S100Z, S1PR3, S1PR5, SAAL1, SAC3D1, SACK1A, SACK1B,
SACK1D, SACK1E, SACK1F, SACK1G, SACM1L, SACS, SAE1, SAFB, SAFB2, SALL1, SALL3, SALL4, SAMD10, SAMD11, SAMD12, SAMD13, SAMD14, SAMD15, SAMD3, SAMD4A, SAMD4B, SAMD5, SAMD7, SAMD8, SAMD9L,
SAMHD1, SAMM50, SAMSN1, SAMTOR, SANBR, SAP130, SAP18, SAP30, SAP30BP, SAP30L, SAPCD2, SAR1A, SAR1B, SARAF, SARDH, SARM1, SARNP, SARS1, SARS2, SART1, SART3, SASH1, SASS6, SAT1, SAT2,
SATB1, SATB2, SAV1, SAXO1, SAXO2, SAXO4, SAXO5, SAXO6, SAYSD1, SBDS, SBF1, SBF2, SBK1, SBNO1, SBNO2, SBSPON, SC5D, SCAF1, SCAF11, SCAF4, SCAF8, SCAI, SCAMP1, SCAMP2, SCAMP3,
SCAMP4, SCAMP5, SCAND1, SCAND3, SCAP, SCAPER, SCARB1, SCARB2, SCARF2, SCCPDH, SCD, SCD5, SCFD1, SCFD2, SCG2, SCG3, SCG5, SCGB2B2, SCGN, SCHIP1, SCLT1, SCLY, SCMH1, SCML1, SCML2,
SCML4, SCN1A, SCN1B, SCN2A, SCN3A, SCN5A, SCN7A, SCN8A, SCN9A, SCNM1, SCNN1A, SCNN1G, SCO1, SCO2, SCOC, SCP2, SCP2D1, SCPEP1, SCRIB, SCRN1, SCRN2, SCRN3, SCRT1, SCUBE1, SCUBE2,
SCX, SCYGR2, SCYL1, SCYL2, SCYL3, SDAD1, SDC1, SDC2, SDC3, SDC4, SDCBP, SDCBP2, SDCCAG8, SDE2, SDF2, SDF2L1, SDF4, SDHA, SDHAF1, SDHAF2, SDHAF3, SDHAF4, SDHB, SDHC, SDHD,
SDK1, SDK2, SDR16C5, SDR39U1, SDR42E1, SEC11A, SEC11C, SEC13, SEC14L1, SEC14L2, SEC14L5, SEC16A, SEC16B, SEC22A, SEC22B, SEC22C, SEC23A, SEC23B, SEC23IP, SEC24A, SEC24B, SEC24C, SEC24D, SEC31A, SEC31B,
SEC61A1, SEC61A2, SEC61B, SEC61G, SEC62, SEC63, SECISBP2, SECISBP2L, SECTM1, SEH1L, SEL1L, SEL1L2, SEL1L3, SELENBP1, SELENOF, SELENOH, SELENOI, SELENOK, SELENOM, SELENON, SELENOO, SELENOP, SELENOS, SELENOT, SELENOW,
SELL, SEM1, SEMA3A, SEMA3B, SEMA3C, SEMA3D, SEMA3E, SEMA3F, SEMA3G, SEMA4A, SEMA4B, SEMA4C, SEMA4D, SEMA4F, SEMA5A, SEMA5B, SEMA6A, SEMA6C, SEMA6D, SEMA7A, SEMG1, SENP1, SENP2, SENP3, SENP3-EIF4A1,
SENP5, SENP6, SENP7, SENP8, SEPHS1, SEPHS2, SEPSECS, SEPTIN1, SEPTIN10, SEPTIN11, SEPTIN12, SEPTIN14, SEPTIN2, SEPTIN3, SEPTIN4, SEPTIN7, SEPTIN8, SEPTIN9, SERAC1, SERBP1, SERF2, SERGEF, SERHL2, SERINC1, SERINC3,
SERINC4, SERINC5, SERP1, SERPINA1, SERPINA10, SERPINA11, SERPINA12, SERPINA3, SERPINA4, SERPINA5, SERPINA6, SERPINA7, SERPINB1, SERPINB3, SERPINB4, SERPINB6, SERPINB7, SERPINB8, SERPINB9, SERPINE1, SERPINE2, SERPINF1, SERPINF2, SERPINH1, SERPINI1,
SERTAD1, SERTAD2, SERTAD3, SERTAD4, SERTM2, SESN1, SESN2, SESN3, SESTD1, SET, SETBP1, SETD1A, SETD1B, SETD2, SETD3, SETD4, SETD5, SETD6, SETD7, SETD9, SETDB1, SETDB2, SETX, SEZ6L2, SF1,
SF3A1, SF3A2, SF3A3, SF3B1, SF3B2, SF3B3, SF3B4, SF3B5, SF3B6, SFI1, SFMBT1, SFN, SFPQ, SFR1, SFRP1, SFRP5, SFSWAP, SFT2D1, SFT2D2, SFT2D3, SFTA2, SFTA3, SFTPB, SFTPC, SFXN2,
SFXN3, SFXN4, SFXN5, SGCB, SGCE, SGF29, SGIP1, SGK1, SGK2, SGK3, SGMS1, SGMS2, SGO1, SGO2, SGPL1, SGPP1, SGPP2, SGSH, SGSM1, SGSM2, SGSM3, SGTA, SGTB, SH2B1, SH2B2,
SH2B3, SH2D1B, SH2D2A, SH2D3A, SH2D3C, SH2D4A, SH2D4B, SH2D5, SH2D6, SH2D7, SH3BGR, SH3BGRL2, SH3BGRL3, SH3BP1, SH3BP2, SH3BP4, SH3BP5, SH3BP5L, SH3D19, SH3GL1, SH3GL2, SH3GL3, SH3GLB1, SH3GLB2, SH3KBP1,
SH3PXD2A, SH3PXD2B, SH3RF1, SH3RF2, SH3TC1, SH3TC2, SH3YL1, SHANK2, SHARPIN, SHB, SHBG, SHC1, SHC2, SHC3, SHC4, SHCBP1, SHE, SHF, SHFL, SHISA4, SHISA5, SHISA7, SHISAL2A, SHISAL2B, SHKBP1,
SHLD1, SHLD2, SHLD3, SHMT1, SHOC1, SHOC2, SHPK, SHPRH, SHQ1, SHROOM1, SHROOM3, SHTN1, SI, SIAE, SIAH1, SIAH2, SIDT1, SIDT2, SIGIRR, SIGLEC15, SIGMAR1, SIK2, SIK3, SIKE1, SIL1,
SIM1, SIM2, SIN3A, SIN3B, SINHCAF, SIPA1, SIPA1L1, SIPA1L2, SIPA1L3, SIRAL1, SIRAL2, SIRT1, SIRT2, SIRT3, SIRT4, SIRT5, SIRT6, SIRT7, SIVA1, SIX1, SIX2, SIX3, SIX4, SIX5, SKA1,
SKA2, SKA3, SKAP1, SKAP2, SKI, SKIC2, SKIC3, SKIC8, SKIDA1, SKIL, SKP1, SKP2, SLA, SLAIN1, SLAIN2, SLAMF8, SLBP, SLC10A3, SLC10A7, SLC11A1, SLC11A2, SLC12A2, SLC12A3, SLC12A4, SLC12A5
